# mesonephric epithelium development

Organism: Canis lupus familiaris
Source: Gene Ontology annotations
Aspect: biological process
Evidence codes: IEA electronic annotation; ISS sequence or structural similarity

The process whose specific outcome is the progression of an epithelium in the mesonephros over time, from its formation to the mature structure. An epithelium is a tissue that covers the internal or external surfaces of an anatomical structure.

Genes annotated directly (1):
- FGF1 (fibroblast growth factor 1): involved in, IEA; ISS

Further genes annotated to more specific terms (25):
BMP4, BMP7, CALB1, CER1, CRLF1, FOXJ1, GATA3, GDNF, GPC3, GREM1, HS3ST3A1, KIF26B, LHX1, LOC489516, NOG, OSR1, PAX8, PKD2, SFRP1, SMAD5, SMAD6, SMAD7, TGFB1, WNT11, WT1

Identifier: GO:0072163
Parent terms: is a kidney epithelium development; part of mesonephros development
Child terms with annotated genes: mesonephric tubule development (26)
